Disease: Nodule
Species: Homo sapiens
Database: DisGeNET, all sources
UMLS: C0028259
Class: Acquired Abnormality

Score 0.1 to 0.3 (11):
AFP, ALPP, ATHS, SLPI, TP53, CCL27, SMUG1, ATRNL1, PDLIM3, NAT10, ASRGL1

Score below 0.1, mostly text-mined (267):
EGFR, TSHR, BGLAP, RUNX2, BRAF, CEACAM5, CTNNB1, KRAS, RET, TG, ACTB, CALCA, CYP11B2, S100A1, S100B, SPP1, VIM, ACR, ALK, BMP2, LGALS3, POMC, SOX9, JAG1, ALB,
KLK3, BCL2, CAD, MS4A1, CDKN2A, DMP1, ATN1, EGF, ERG, ESR1, FGFR2, FN1, FOLH1, GGT1, TNC, IL17A, PTH, TERT, TGFB1, TH, TNF, SEMA3A, SIAE, KRT20, ALPK2,
GGTLC5P, GGTLC3, GGT2P, GGTLC4P, ADCY6, ALPL, APC, APOA1, FASLG, AQP1, AR, ARSA, ATF1, ATF4, ATP1A1, AXL, BCL6, BDNF, BGN, BMP6, DST, BTF3P11, C5AR1, CA1, CACNA1D,
CALD1, TNFRSF8, CD34, CD44, CD68, CD79A, CDH1, CDH11, CDR2, CEBPA, CHGA, COL1A1, COMP, COX8A, CR2, CTSB, CTSD, CYP19A1, CYP27A1, DDOST, DES, TIMM8A, DPT, TSC22D3, DSPP,
EIF1AX, CTTN, EPHB2, EZH1, EZH2, F2, F13A1, FANCA, FAH, FGFR1, MLANA, GAST, GATA4, GCG, GDF2, MSTN, GLB1, GLRX, GOT2, SFN, GPI, GRP, GSTP1, GUSB, GYS2,
IBSP, IFNA2, IGFBP3, IL6, CXCL8, ITGAM, ITGB2, KCNJ5, KIT, KRT19, LEP, LOX, LOXL1, LTBP3, EPCAM, MAD2L1, MAGEA1, MAP3K4, MITF, MME, MMP1, MMP2, MMP3, ABCC1, MSX1,
MT-CO1, MTRR, MVD, MXI1, MYCN, NARS1, NBN, NCAM1, NEK2, NOTCH1, NRAS, TNFRSF11B, SLC26A4, PGR, PITX1, PLAG1, PLG, PLXNA2, PRB3, SRGN, MAPK1, MAPK3, PROS1, HTRA1, PTCH1,
REN, RPS27, SFRP1, SLC2A1, SLC5A5, SNRPF, SPINK1, AURKA, PRDX2, TGFBI, TIE1, TIMP1, TLR2, TPO, TSC2, TXN, VEGFA, WAS, WNT5A, ZNF35, ZNF148, SCLC1, CCDC6, NCOA4, GDF5,
MLRL, TKTL1, BAP1, SPOP, TNFSF11, GGH, CFLAR, PROM1, HCAR3, SQSTM1, ANGPTL1, FAM50A, NAPSA, NPEPPS, CHD1L, RB1CC1, ACTR2, KLRG1, LAMC3, KHDRBS1, FTCD, PPARGC1A, FERMT2, WDR5, PLAAT3,
HMGXB3, MCF2L, ANGPTL2, SLC17A5, AGO1, DKK3, EML4, PSAT1, SLC39A3, IL22, SOST, NIN, PHF20, PGPEP1, ANO1, SYNJ2BP, AKR1B10, ARFGEF3, AICDA, STRA6, DSN1, ITIH5, SPNS1, LOXL3, ANTXR2,
SP7, HT, METRNL, NCR3LG1, MALAT1, MIR154, MIR17, MIR200A, MIR200B, MIR222, MIR330, MIR488, MIR146B, SFTPA1, MIR542, CCR2, H3P10
